Organism: Homo sapiens
Source: miEAA, miRPathDB GO Molecular function mature

microRNAs (306):
hsa-miR-1296-5p, hsa-miR-4528, hsa-miR-141-3p, hsa-miR-23b-3p, hsa-miR-548ab, hsa-miR-3973, hsa-miR-190a-3p, hsa-miR-548at-5p, hsa-miR-92a-3p, hsa-miR-3925-3p, hsa-miR-548b-5p, hsa-miR-3668, hsa-miR-329-5p, hsa-miR-3680-3p, hsa-miR-6835-3p, hsa-miR-4446-3p, hsa-miR-23c, hsa-miR-103a-3p, hsa-let-7f-1-3p, hsa-miR-31-5p, hsa-miR-615-3p, hsa-miR-505-3p, hsa-miR-101-3p, hsa-miR-1207-5p, hsa-miR-30b-5p,
hsa-let-7a-3p, hsa-let-7b-5p, hsa-miR-95-5p, hsa-miR-196a-5p, hsa-miR-3154, hsa-miR-519a-3p, hsa-miR-210-3p, hsa-miR-26a-5p, hsa-miR-193b-3p, hsa-miR-4472, hsa-miR-655-3p, hsa-miR-1245b-5p, hsa-miR-3163, hsa-miR-4699-3p, hsa-miR-429, hsa-miR-548aq-5p, hsa-miR-5187-5p, hsa-miR-29b-3p, hsa-miR-33a-3p, hsa-miR-100-5p, hsa-miR-548bb-5p, hsa-miR-1185-2-3p, hsa-let-7a-5p, hsa-miR-5700, hsa-miR-374c-3p,
hsa-miR-590-5p, hsa-miR-2110, hsa-miR-6887-5p, hsa-miR-139-5p, hsa-miR-185-5p, hsa-miR-548o-5p, hsa-miR-548m, hsa-miR-944, hsa-miR-18a-3p, hsa-miR-4302, hsa-miR-200b-5p, hsa-miR-874-3p, hsa-miR-27b-3p, hsa-miR-548c-3p, hsa-miR-223-3p, hsa-miR-181d-5p, hsa-miR-17-5p, hsa-miR-548ar-5p, hsa-miR-548ap-5p, hsa-miR-503-5p, hsa-miR-323a-3p, hsa-miR-30a-5p, hsa-miR-146a-3p, hsa-miR-2681-5p, hsa-miR-4536-3p,
hsa-miR-107, hsa-miR-320c, hsa-miR-524-5p, hsa-miR-6076, hsa-miR-202-5p, hsa-miR-3606-3p, hsa-miR-558, hsa-let-7b-3p, hsa-miR-4467, hsa-let-7f-2-3p, hsa-miR-324-3p, hsa-miR-548e-5p, hsa-miR-19a-3p, hsa-miR-6889-5p, hsa-miR-342-3p, hsa-miR-548a-5p, hsa-miR-671-5p, hsa-miR-92b-3p, hsa-miR-106a-5p, hsa-miR-10b-5p, hsa-miR-181c-5p, hsa-miR-548ak, hsa-miR-6845-3p, hsa-miR-296-3p, hsa-let-7c-3p,
hsa-miR-423-3p, hsa-miR-181a-5p, hsa-miR-582-5p, hsa-miR-3175, hsa-miR-1226-3p, hsa-miR-4653-5p, hsa-miR-548l, hsa-miR-325, hsa-miR-363-3p, hsa-miR-3184-5p, hsa-miR-744-5p, hsa-miR-4278, hsa-miR-425-3p, hsa-miR-25-3p, hsa-miR-5681b, hsa-miR-423-5p, hsa-miR-203a-3p, hsa-miR-4795-3p, hsa-miR-802, hsa-miR-1-3p, hsa-miR-2909, hsa-miR-6833-3p, hsa-miR-15b-5p, hsa-miR-144-3p, hsa-miR-300,
hsa-miR-548d-5p, hsa-miR-548h-5p, hsa-miR-6512-5p, hsa-miR-485-3p, hsa-miR-33a-5p, hsa-miR-548av-3p, hsa-miR-6783-5p, hsa-miR-5681a, hsa-miR-96-5p, hsa-miR-548ad-5p, hsa-miR-3688-3p, hsa-miR-4262, hsa-miR-1301-3p, hsa-miR-2115-3p, hsa-miR-675-5p, hsa-miR-24-3p, hsa-miR-1229-3p, hsa-miR-425-5p, hsa-miR-23a-3p, hsa-miR-4798-5p, hsa-miR-7159-3p, hsa-miR-6797-3p, hsa-miR-3692-3p, hsa-miR-106b-5p, hsa-miR-3674,
hsa-miR-30d-5p, hsa-miR-4729, hsa-miR-186-5p, hsa-miR-33b-5p, hsa-miR-125a-5p, hsa-miR-1184, hsa-miR-548w, hsa-miR-889-3p, hsa-miR-155-5p, hsa-miR-98-3p, hsa-miR-8076, hsa-miR-6754-3p, hsa-miR-22-3p, hsa-miR-513a-5p, hsa-miR-543, hsa-miR-484, hsa-miR-183-5p, hsa-miR-1260b, hsa-miR-652-3p, hsa-miR-624-3p, hsa-miR-520d-5p, hsa-miR-4763-3p, hsa-miR-548ae-5p, hsa-miR-4282, hsa-miR-766-3p,
hsa-miR-153-5p, hsa-miR-15a-5p, hsa-miR-99a-5p, hsa-miR-181b-5p, hsa-miR-1255a, hsa-miR-16-5p, hsa-miR-548g-3p, hsa-miR-149-5p, hsa-miR-6809-3p, hsa-miR-4768-5p, hsa-miR-135a-5p, hsa-miR-877-5p, hsa-miR-6777-5p, hsa-miR-130a-5p, hsa-miR-3936, hsa-miR-6077, hsa-miR-6837-3p, hsa-miR-505-5p, hsa-miR-21-5p, hsa-miR-106b-3p, hsa-miR-196b-5p, hsa-miR-340-5p, hsa-miR-4666b, hsa-miR-200a-5p, hsa-miR-548y,
hsa-miR-548c-5p, hsa-miR-6820-5p, hsa-miR-337-3p, hsa-miR-607, hsa-miR-1252-5p, hsa-miR-5680, hsa-miR-193a-5p, hsa-let-7c-5p, hsa-miR-193b-5p, hsa-miR-935, hsa-miR-548as-5p, hsa-miR-92a-1-5p, hsa-miR-513a-3p, hsa-miR-6716-3p, hsa-miR-4712-5p, hsa-miR-6732-5p, hsa-miR-548i, hsa-miR-1181, hsa-miR-513c-3p, hsa-miR-519c-3p, hsa-miR-93-3p, hsa-miR-410-3p, hsa-miR-320d, hsa-miR-4261, hsa-miR-17-3p,
hsa-miR-200a-3p, hsa-miR-142-5p, hsa-miR-92a-2-5p, hsa-miR-412-3p, hsa-miR-206, hsa-miR-328-3p, hsa-miR-497-5p, hsa-miR-361-5p, hsa-miR-222-3p, hsa-miR-4802-5p, hsa-miR-1278, hsa-miR-3142, hsa-miR-130a-3p, hsa-miR-324-5p, hsa-miR-1255b-5p, hsa-miR-877-3p, hsa-miR-182-5p, hsa-miR-6083, hsa-miR-19b-3p, hsa-miR-548ay-5p, hsa-miR-6805-5p, hsa-miR-5011-5p, hsa-miR-4666a-3p, hsa-miR-1180-3p, hsa-miR-5692a,
hsa-miR-126-5p, hsa-miR-197-3p, hsa-miR-331-3p, hsa-miR-27a-3p, hsa-miR-378a-3p, hsa-miR-3921, hsa-miR-221-3p, hsa-miR-559, hsa-miR-4457, hsa-miR-4720-3p, hsa-miR-760, hsa-miR-199b-5p, hsa-miR-218-5p, hsa-miR-125b-5p, hsa-miR-200c-3p, hsa-miR-138-5p, hsa-miR-30c-5p, hsa-miR-4447, hsa-miR-548am-5p, hsa-miR-6810-5p, hsa-miR-7846-3p, hsa-miR-18a-5p, hsa-miR-34c-5p, hsa-miR-539-5p, hsa-miR-93-5p,
hsa-miR-491-5p, hsa-miR-548j-5p, hsa-miR-455-5p, hsa-miR-548au-5p, hsa-miR-5571-5p, hsa-miR-145-5p, hsa-miR-20a-5p, hsa-miR-653-5p, hsa-miR-335-3p, hsa-miR-5701, hsa-miR-424-5p, hsa-miR-1185-1-3p, hsa-miR-613, hsa-miR-381-3p, hsa-miR-199a-5p, hsa-miR-133b, hsa-miR-200b-3p, hsa-miR-548n, hsa-miR-6081, hsa-miR-424-3p, hsa-miR-4504, hsa-miR-374a-5p, hsa-miR-195-5p, hsa-miR-183-3p, hsa-let-7e-5p,
hsa-miR-3144-5p, hsa-miR-29a-3p, hsa-miR-770-5p, hsa-miR-34a-5p, hsa-miR-148a-3p, hsa-miR-1277-5p

microRNA set: nucleic acid binding
